Organism: Homo sapiens
Source: ChEA3 tissue library, cervix
Content: genes co-expressed with the factor in samples of this tissue

Co-expressed genes (300):
IPO8P1, SLC35G5, KLK7, DPF3, NIFKP4, TRPM8, NEUROD1, CACNA1E, KLHDC1, RP11-349N19.2, RP11-266L9.1, RP5-928E24.4, MYO3B, RPS3AP46, CACNA1D, RND1, CD3G, ENPP1, RPS2P45, RP11-154D6.2, ADRB1, BTBD7P1, STK31, MED15P9, RP11-638L3.4,
CT45A9, RNF5P1, CT45A8, DNAJB5P1, MYADML, CPEB1, RP11-788M5.3, ZNF683, HABP2, KRT18P36, OR2A2, BCLAF1P2, ATP5MC2P4, SLC26A4, FKBP9P1, HMGN1P16, FOXJ1, RP1-203P18.1, ZNF284, GAPDHP68, SLC25A48, CBX3P9, RPSAP6, NKX3-1, HMGB3P24,
NOVA2, PDILT, TRIM67, DAPL1, SPATA4, AC083899.1, RP11-1021N1.1, IRX2, GRIA4, HTATSF1P1, GCM1, SERAC1, RP11-350G24.2, RP11-820K3.2, RP11-475E11.9, ZNF385D, SIX3, AC091493.1, GNRHR2P1, CTD-2062F14.2, ATP8A2, AC005086.2, PAK5, F8A2, MS4A10,
MTX1LP, ANKS4B, PPIL6, PPARA, AFMID, DCLRE1C, USP27X, RPL7AP66, GLRA1, ABC7-42418200C9.1, LRRC4C, CELF5, GLDN, UNGP1, DPP6, LLNLF-187D8.1, RP4-569D19.5, RHD, ICA1L, TPI1P1, AC008686.1, AC000367.1, TBR1, ASPRV1, USF1,
EMCN, GNG3, ELAVL3, OPRK1, ZNF66, ADAM5, DOK2, RAB12, CTD-2521M24.13, ZNF333, MIXL1, KLK2, GDF5, HMGN1P14, ITGAD, MIR9-1HG, RP11-325O24.5, GPR35, MOGAT3, UBTFL11, GPM6B, ZNF792, PIGX, LIN52, ABC13-48559800H2.1,
SHROOM1, ARHGAP44, PDE11A, ICAM2, FBXL17, SHOX, ANKRD13D, KCNMB4, ADAMTS18, NOVA1, CALHM1, NUDT4B, NUDT4P2, MIGA1, SHANK1, CDKL1, SYCE1L, PAX5, KB-1980E6.2, CELF4, IL1RAPL1, PPIAL4G, CDH7, RND2, PSG2,
U2AF1L4, GPLD1, BROX, GNPTAB, AC002310.17, RP11-29H23.5, FAM124A, POU2F3, RP11-362F19.2, ZNF483, AMER3, RP11-451G4.2, ITPRIPL1, AC074141.3, FAM76A, TCEANC, TLCD2, DNAH2, ZNF286B, RBM43, KLHL30, RP11-717K11.2, CEBPZOS, HNF1B, ZNF570,
KCNT1, ZNF688, RP5-994D16.11, MS4A4E, TSPOAP1, ANKRD45, AC004386.4, CNKSR2, CACNA1A, TMEM217, CTD-2165H16.3, CCL26, SLC22A2, LRRC37A, FOXP2, LYPD4, KLHL33, AC013470.6, SLC36A3, RP11-483G21.3, LRRC19, RAB39A, ZSWIM1, DAW1, ASGR1,
CNDP1, PMF1-BGLAP, FAM110D, SRGAP2B, LMO3, BAG4, SLC41A2, FOXB1, RSPH10B2, CT55, SPMIP5, OR8B7P, MEMO1, SYCP3, FAM234B, GBP1P1, CTD-3105H18.18, CNR2, KBTBD7, ZNF280B, NEK5, SLC15A1, RP11-288C17.1, SCUBE1, RP1-34L19.1,
SCRG1, SARDH, SFI1, RIPPLY3, AICDA, PRR15L, POPDC2, ZC2HC1C, TIPE1, FGF8, MUC17, CNGB1, RIMKLBP1, BTN3A2, CEP41, CRPPA, EMX2, CCNDBP1, RP11-24B13.2, C9orf78, CTC1, PPM1N, CDH4, SLC29A4, RBFOX3,
CD180, MORN3, KLHL34, TRIM72, RP11-345J4.3, STAG2, PTGIR, RP11-680E19.1, RNF122, ZBTB20, CFAP157, BCL10, ZNF578, MAST3, MSX1, SH3GL3, CCNC, METTL16, FAM27E3, MMACHC, PARD6B, PCDHGB6, KLF15, NPAS3, DHRS1,
KLLN, WBP2NL, SAMD12, SLITRK4, RP11-354K4.1, ELOVL6, ODAD3, SLC60A2P1, HEPACAM, CRB1, AP1M1, CDC42SE1, FAM149A, SLCO1A2, RP11-628J14.1, ZNF514, MARVELD3, PCNX2, PRCP, RP11-503N18.5, ADCY9, RBM23, LANCL3, COMP, SHISA2

Transcription factor: ZSCAN4 (zinc finger and SCAN domain containing 4)
